20068100-TableS5
Homo sapiens, Harmonizome dataset GeneSigDB Published Gene Signatures

Study: PMID:20068100
Link: http://genesigdb.org/genesigdb/signaturedetail.jsp?signatureId=20068100-TableS5
Set type: PubMedID
Association: gene-PubMedID associations by PubMedID of publication reporting gene signature
Measurement: association by data aggregation

Genes (150):
PLG, KRT38, ZNFX1, COA7, UBL3, BMP8B, MARCHF7, TUBB6, PELI3, FAM89B, NAV2, HEYL, VMA21, UBE2W, EMCN, SLC15A4, COMTD1, BRCC3, MYO7A, PRKAR1A, RASSF5, GHDC, TMEM41B, SMAD4, HSP90B1,
VEGFB, VPS4B, TXLNA, SERINC3, RAB12, GPAT2, ERBIN, SPOP, USP8, ACTR2, BCOR, DIDO1, NT5E, OSGIN2, LYPLA1, EXOC7, MED28, RBBP4, MAN2A2, INTS4, SOCS5, ALPG, PTDSS2, CA11, ANKRD20A11P,
ZNF346, SERP1, ENPP6, RESF1, SERPINB4, RBSN, H3-3A, FBXO2, EVC2, FAAP20, EPS15, TBP, GATB, RNF13, TP53I11, INSIG1, NR2E3, SNORA70, ENTREP3, NPRL3, SLC38A2, USP3, TPSB2, LGR6, AFMID,
SIGIRR, N4BP1, TBK1, BMP8A, NT5C2, NEDD1, EXOC5, FUOM, PPP1CB, IGF2R, SLC2A4RG, CD72, SLC37A2, ANKMY1, CPSF6, TMX4, HIVEP3, MRPS10, PPDPF, SPMIP3, SSBP2, LAG3, EMC1, PTPN20, BCL10,
PPP1R3B, METTL16, CRBN, TMEM74B, TIFA, SLC27A5, ACOX1, SEPTIN7, GLYCTK, CELF1, CANX, SRC, SLC48A1, SUDS3, TSPAN4, PDIA4, SEPTIN4, SIK1, GCH1, CELF4, MAML1, PDCD4, MAPK1, HRAS, CARD6,
CCDC107, ANKRD20A2P, THAP6, AP3M2, RALB, TMEM165, TNKS, IGKC, TBL1XR1, NENF, TIA1, GTPBP3, LRIG1, MPND, SMARCA4, PSEN2, PJA2, LCN8, RBM22, AKIRIN1, APCDD1, YIPF4, PAPOLA, CEP120, TUBB2A
